V1R.p
Caenorhabditis elegans, WormBase anatomy annotations

post-embryonic cell of pedigree V1R.p

Identifier: WBbt:0007397
Parent terms: is a post-embryonic cell

Genes expressed here (3):
- mcm-4 (DNA replication licensing factor mcm-4): WBPaper00037904
- elt-1 (GATA-type domain-containing protein;Transcription factor elt-1): WBPaper00053295
- egl-18 (Putative transcription factor egl-18): WBPaper00053295
